Organism: Mus musculus
Source: miEAA, miRTarBase mature

microRNAs (28):
mmu-miR-876-5p mmu-miR-466i-3p mmu-miR-1195 mmu-miR-706 mmu-let-7e-5p mmu-let-7g-5p mmu-miR-804 mmu-let-7c-5p mmu-let-7f-5p mmu-miR-339-5p mmu-let-7i-5p mmu-miR-1199-5p mmu-miR-758-3p mmu-miR-10b-5p mmu-miR-10a-5p mmu-miR-709 mmu-miR-665-3p mmu-miR-3089-5p mmu-miR-1961 mmu-let-7b-5p mmu-miR-98-5p mmu-miR-3082-5p mmu-miR-5126 mmu-miR-546 mmu-miR-298-5p
mmu-let-7a-5p mmu-miR-1946a mmu-let-7d-5p

microRNA set: Gnl3l
